Organism: Saccharomyces cerevisiae
Source: YeastEnrichr library GO Cellular Component 2018
Set type: genes annotated to a Gene Ontology cellular component

Genes (77):
- ABD1 (mRNA (guanine-N7)-methyltransferase)
- ASK10 (Ask10p)
- CCL1 (TFIIH complex kinase subunit CCL1)
- CCR4 (CCR4-NOT core exoribonuclease subunit CCR4)
- CDC73 (Cdc73p)
- CSE2 (Cse2p)
- CTR9 (Ctr9p)
- FCP1 (protein serine/threonine phosphatase)
- GAL11 (Gal11p)
- HPR1 (Hpr1p)
- IWR1 (Iwr1p)
- KIN28 (TFIIH complex serine/threonine-protein kinase subunit KIN28)
- LEO1 (Paf1-complex subunit LEO1)
- MED1 (Med1p)
- MED11 (Med11p)
- MED2 (Med2p)
- MED4 (Med4p)
- MED6 (mediator complex subunit MED6)
- MED7 (mediator complex subunit MED7)
- MED8 (RNA polymerase II mediator complex subunit MED8)
- NPA3 (GTPase NPA3)
- NUT2 (mediator complex subunit NUT2)
- PAF1 (Paf1p)
- PGD1 (Pgd1p)
- RAD3 (TFIIH/NER complex ATP-dependent 5'-3' DNA helicase subunit RAD3)
- RGR1 (Rgr1p)
- ROX3 (Rox3p)
- RPB10 (DNA-directed RNA polymerase core subunit RPB10)
- RPB11 (DNA-directed RNA polymerase II core subunit RPB11)
- RPB2 (DNA-directed RNA polymerase II core subunit RPB2)
- RPB3 (DNA-directed RNA polymerase II core subunit RPB3)
- RPB4 (DNA-directed RNA polymerase II subunit RPB4)
- RPB5 (DNA-directed RNA polymerase core subunit RPB5)
- RPB7 (DNA-directed RNA polymerase II subunit RPB7)
- RPB8 (DNA-directed RNA polymerase core subunit RPB8)
- RPB9 (DNA-directed RNA polymerase II core subunit RPB9)
- RPC10 (DNA-directed RNA polymerase core subunit RPC10)
- RPO21 (DNA-directed RNA polymerase II core subunit RPO21)
- RPO26 (DNA-directed RNA polymerase core subunit RPO26)
- RTF1 (RNA polymerase-associated protein)
- SIN4 (Sin4p)
- SOH1 (mediator complex subunit SOH1)
- SPT15 (TATA-binding protein)
- SPT3 (transcriptional regulator SPT3)
- SRB2 (Srb2p)
- SRB4 (Srb4p)
- SRB5 (Srb5p)
- SRB6 (Srb6p)
- SRB7 (Srb7p)
- SSL1 (TFIIH/NER complex subunit SSL1)
- SSL2 (TFIIH/NER complex ATPase/helicase subunit SSL2)
- TAF1 (histone acetyltransferase)
- TAF10 (Taf10p)
- TAF11 (TATA-binding protein-associated factor TAF11)
- TAF12 (Taf12p)
- TAF13 (Taf13p)
- TAF14 (TATA-binding protein-associated factor TAF14)
- TAF2 (transcription initiation factor TFIID subunit TAF2)
- TAF3 (Taf3p)
- TAF4 (Taf4p)
- TAF5 (chromatin modification protein)
- TAF6 (TATA-binding protein-associated factor TAF6)
- TAF7 (TATA-binding protein-associated factor TAF7)
- TAF8 (Taf8p)
- TAF9 (chromatin modification protein)
- TFA1 (transcription factor TFIIE subunit TFA1)
- TFA2 (transcription factor TFIIE subunit TFA2)
- TFB1 (TFIIH/NER complex subunit TFB1)
- TFB2 (TFIIH/NER complex subunit TFB2)
- TFB3 (TFIIH/NER complex subunit TFB3)
- TFB4 (TFIIH/NER complex subunit TFB4)
- TFB5 (TFIIH complex subunit TFB5)
- TFB6 (TFIIH complex subunit TFB6)
- TFG1 (transcription factor IIF subunit TFG1)
- TFG2 (transcription factor IIF subunit TFG2)
- TOA1 (transcription initiation factor IIA large subunit)
- TOA2 (transcription initiation factor IIA subunit gamma)

Gene set: DNA-directed RNA polymerase II, holoenzyme (GO:0016591)
